GO term: cellular response to interferon-beta
Species: Macaca mulatta
Database: Gene Ontology annotations
Description: Any process that results in a change in state or activity of a cell (in terms of movement, secretion, enzyme production, gene expression, etc.) as a result of an interferon-beta stimulus. Interferon-beta is a type I interferon.
Identifier: GO:0035458
Synonyms: cellular response to fiblaferon; cellular response to fibroblast interferon
Parent terms: is a response to interferon-beta; is a cellular response to cytokine stimulus
Aspect: biological process
Evidence codes: IBA biological aspect of ancestor; IEA electronic annotation

Genes annotated directly (3):
- AIM2 (absent in melanoma 2): involved in, IBA; IEA
- IFI16 (interferon gamma inducible protein 16): involved in, IEA; IBA
- PYHIN1 (pyrin and HIN domain family member 1): involved in, IEA; IBA

Genes annotated directly: involved in, IEA (14):
- CDC34 (cell division cycle 34, ubiqiutin conjugating enzyme)
- TRIM6 (tripartite motif containing 6)
- IFNB1 (interferon beta 1)
- IRF1 (interferon regulatory factor 1)
- STAT1 (signal transducer and activator of transcription 1)
- MNDA (myeloid cell nuclear differentiation antigen)
- UBE2G2 (ubiquitin conjugating enzyme E2 G2)
- UBE2K (ubiquitin conjugating enzyme E2 K)
- PNPT1 (polyribonucleotide nucleotidyltransferase 1)
- IFNAR2 (interferon alpha and beta receptor subunit 2)
- OAS1 (2'-5'-oligoadenylate synthetase 1)
- HTRA2 (HtrA serine peptidase 2)
- CAMK2A (calcium/calmodulin dependent protein kinase II alpha)
- IFNAR1 (interferon alpha and beta receptor subunit 1)
